Gene set: Id Signaling Pathway(Mus musculus)
Species: Mus musculus (genes given as human orthologs)
Database: Harmonizome dataset WikiPathways Pathways 2014
Link: http://www.wikipathways.org/instance/WP512_r69147
Set type: pathway

Genes (51):
PSMD4, TCF3, HES1, IRS1, TERT, IGF1, BMP2, ELK3, SMAD5, TGIF1, ID1, MYF6, RBL2, ELK4, ACVRL1, RB1, MYF5, PAX8, SMAD1, CDK2, RBL1, BMP6, BMPR2, CD40LG, PAX2,
CTNNB1, SMAD4, SMAD3, CCNE1, ATF3, PAX5, RELA, ID4, VEGFA, ELK1, ID3, SREBF1, TCF7L2, MYOG, NFKB1, MSC, FLT1, NGF, IGF1R, CCNA2, MYOD1, EGF, KDR, ID2, LCK,
TCF12
